Organism: Xenopus tropicalis
Source: Gene Ontology annotations
Aspect: biological process
Evidence codes: IBA biological aspect of ancestor

Genes annotated directly (1):
- treh (trehalase): involved in, IBA

GO term: trehalose catabolic process
The chemical reactions and pathways resulting in the breakdown of trehalose, a disaccharide that consists of two molecules of glucose and is isomeric with sucrose.
Identifier: GO:0005993
Synonyms: mycose catabolic process; mycose catabolism; mykose catabolic process; mykose catabolism; trehalose breakdown; trehalose catabolism
Parent terms: is a trehalose metabolic process; is a disaccharide catabolic process
